Disease: renal agenesis
Species: Homo sapiens
Database: Alliance of Genome Resources disease annotations
Description: A renal disease that is characterized by the failure of one or both kidneys to develop.
Identifier: DOID:14766
Synonyms: bilateral renal agenesis; hereditary renal agenesis; Hereditary Renal Aplasia; hereditary urogenital adysplasia; HRA; RENAL ADYSPLASIA
Parent terms: is a kidney disease; is a Urogenital Abnormalities
Child terms with annotated genes: bilateral renal aplasia (1)
Evidence codes: IAGP association of genotype and phenotype; IEA electronic annotation

Associated genes (4):
- FGF20 (fibroblast growth factor 20): implicated, IAGP
- GFRA1 (GDNF family receptor alpha 1): implicated, IAGP
- GREB1L (GREB1 like retinoic acid receptor coactivator): implicated via orthology, IEA based on greb1l (Dre) | implicated, IAGP
- ITGA8 (integrin subunit alpha 8): implicated, IAGP

Further genes annotated to more specific terms (1):
NPNT
